microRNA set: PIGG
Species: Homo sapiens
Database: miEAA, miRTarBase mature

microRNAs (50):
hsa-let-7b-5p, hsa-miR-106a-3p, hsa-miR-122-5p, hsa-miR-125a-3p, hsa-miR-1304-3p, hsa-miR-130a-3p, hsa-miR-130b-3p, hsa-miR-130b-5p, hsa-miR-183-5p, hsa-miR-186-5p, hsa-miR-18a-3p, hsa-miR-1913, hsa-miR-203b-3p, hsa-miR-215-3p, hsa-miR-301a-3p, hsa-miR-301b-3p, hsa-miR-3124-3p, hsa-miR-3135b, hsa-miR-324-3p, hsa-miR-3652, hsa-miR-3655, hsa-miR-3664-5p, hsa-miR-3666, hsa-miR-378a-5p, hsa-miR-3934-5p,
hsa-miR-4295, hsa-miR-4313, hsa-miR-4430, hsa-miR-454-3p, hsa-miR-4633-5p, hsa-miR-4680-5p, hsa-miR-500b-3p, hsa-miR-504-3p, hsa-miR-5193, hsa-miR-5197-5p, hsa-miR-532-5p, hsa-miR-606, hsa-miR-6773-3p, hsa-miR-6778-3p, hsa-miR-6790-3p, hsa-miR-6791-3p, hsa-miR-6818-3p, hsa-miR-6821-3p, hsa-miR-6829-3p, hsa-miR-6836-3p, hsa-miR-6879-3p, hsa-miR-6881-3p, hsa-miR-7158-3p, hsa-miR-764, hsa-miR-877-3p
